Gene class: Allosteric enzyme
Species: Homo sapiens
Database: Human Protein Atlas

Genes (51):
- PAK3 (p21 (RAC1) activated kinase 3)
- ME2 (malic enzyme 2)
- SAMHD1 (SAM and HD domain containing deoxynucleoside triphosphate triphosphohydrolase 1)
- PRKG1 (protein kinase cGMP-dependent 1)
- HK2 (hexokinase 2)
- DCTD (dCMP deaminase)
- MTHFR (methylenetetrahydrofolate reductase)
- GCH1 (GTP cyclohydrolase 1)
- UGDH (UDP-glucose 6-dehydrogenase)
- ACACA (acetyl-CoA carboxylase alpha)
- PYGL (glycogen phosphorylase L)
- PYGB (glycogen phosphorylase B)
- GCK (glucokinase)
- ALAD (aminolevulinate dehydratase)
- PPAT (phosphoribosyl pyrophosphate amidotransferase)
- PKM (pyruvate kinase M1/2)
- PDE5A (phosphodiesterase 5A)
- CPS1 (carbamoyl-phosphate synthase 1)
- CAMK1 (calcium/calmodulin dependent protein kinase I)
- FBP1 (fructose-bisphosphatase 1)
- PAH (phenylalanine hydroxylase)
- RRM1 (ribonucleotide reductase catalytic subunit M1)
- GYS2 (glycogen synthase 2)
- SRR (serine racemase)
- CAMK1D (calcium/calmodulin dependent protein kinase ID)
- BDH1 (3-hydroxybutyrate dehydrogenase 1)
- FBP2 (fructose-bisphosphatase 2)
- PARP2 (poly(ADP-ribose) polymerase 2)
- PDE11A (phosphodiesterase 11A)
- NT5C2 (5'-nucleotidase, cytosolic II)
- BRAF (B-Raf proto-oncogene, serine/threonine kinase)
- SPAST (spastin)
- HK3 (hexokinase 3)
- ACACB (acetyl-CoA carboxylase beta)
- PFKL (phosphofructokinase, liver type)
- CASP7 (caspase 7)
- PAK2 (p21 (RAC1) activated kinase 2)
- PAK1 (p21 (RAC1) activated kinase 1)
- IDE (insulin degrading enzyme)
- GYS1 (glycogen synthase 1)
- CAMK1G (calcium/calmodulin dependent protein kinase IG)
- GNE (glucosamine (UDP-N-acetyl)-2-epimerase/N-acetylmannosamine kinase)
- CBS (cystathionine beta-synthase)
- PFKP (phosphofructokinase, platelet)
- PDE10A (phosphodiesterase 10A)
- PYGM (glycogen phosphorylase, muscle associated)
- CAD (carbamoyl-phosphate synthetase 2, aspartate transcarbamylase, and dihydroorotase)
- PFKM (phosphofructokinase, muscle)
- PARP1 (poly(ADP-ribose) polymerase 1)
- HK1 (hexokinase 1)
- PKLR (pyruvate kinase L/R)
